Organism: Homo sapiens
Source: miEAA, miRTarBase mature

microRNAs (5):
hsa-miR-16-5p, hsa-miR-24-3p, hsa-miR-29c-3p, hsa-miR-34a-5p, hsa-miR-92b-3p

microRNA set: MMS19
